# terminal nucleus of the stria medullaris

Organism: Mus musculus
Source: Enrichr library Allen Brain Atlas
Set type: genes expressed above or below the brain average in a brain structure
Resource: http://www.brain-map.org/

Up-regulated or higher (301):
Aamp, Acy1, Adamts18, Aldoc, Alpk3, Anapc4, Ankrd1, Ankrd2, Ankrd23, Ap4m1, Hap1, Arhgap27, Arhgap36, Arl10, Arvcf, Ascl1, Aspm, Ate1, Atoh1, Atp13a4, Atxn7l3b, Avp, AW554918, Bag2, Baiap3,
Blcap, Brd1, Bsdc1, Bub3, C12ORF10, C16ORF52, C17ORF74, C20ORF141, C20ORF194, C5ORF42, Cadm1, Calb1, Calb2, Calcr, Canx, Cartpt, Ccnj, Cct7, Cd200, Cd99l2, Cdkn2c, Cish, Cmas, Cnn2, Cnot10,
Col15a1, Col25a1, Commd8, Creb1, Crim1, Ctdsp1, Ctxn2, Cybb, Cyyr1, Dapk2, Ddx39b, Ddx55, Dicer1, Dlk1, Dock6, Donson, Dync2h1, E2f3, Ece2, Ecel1, Eef1b2, Eef2kmt, Efna5, Eid2b, Eno4,
Epm2aip1, Erbb4, Erg, Erp29, Esr1, Esr2, Exoc3l2, FAM127C, Fap, Fbxl18, Fbxo10, Fezf1, Fgd6, Fhl1, Frat1, Frmpd2, Fstl5, Ftsj3, Fxyd6, Gabrg1, Gabrq, Gad1, Gad2, Gal, Galns,
Galnt5, Galr1, Gdpd2, Gemin5, Get1, Glg1, Glra2, Glra3, Gnai2, Gnb3, Gnl3l, Gpc3, Gpld1, Gpr101, Gpr17, Gpr22, Gprasp1, Gpx1, Gpx3, Gramd1a, Grb10, Greb1, Grik1, Grik3, Grin3a,
Ngb, Hdac11, Heatr1, Hesx1, Hoxa10, Hs6st2, Hsd11b1, Hsp90b1, Igfbpl1, Il10rb, Il27ra, Ipo9, Isyna1, Itgb3, Itgb6, Itih3, Kcna5, Kcnk16, KIAA1024L, Kprp, Lgals12, Lhx9, Lin28b, Lmod3, LOC102288414,
LOC728392, Magel2, Magohb, Map3k11, Map3k15, Marcksl1, Mcm4, Mesd, Mest, Mpv17l2, Mttp, N4bp2l1, Ncam1, Ndn, Nenf, Nipal3, Nipal4, Nnat, Npb, Npr2, Nsfl1c, Nt5c1b, Nts, Oit3, Or4k5,
Otof, Otp, Oxt, Pacc1, Patl2, Pcbp4, Pcdh17, Pcdh18, Pcdh8, Pcdhgc3, Pcdhgc4, Pcsk1n, Pdgfra, Peg10, Peg3, Pgr, Pgrmc1, Phf13, Pik3ip1, Pla2g4f, Pmch, Pnoc, Podxl2, Ppm1m, Ppp1r3a,
Pkd1, Prmt1, Prmt2, Prpsap2, Ptpro, Rab27b, Rab9b, Rabif, Ralb, Rbm14, Rcn1, Resp18, Rev3l, Rhbdd2, Ring1, Rpl3l, Rpl8, Rps21, Rps23, RSPH3, Rtl3, Rufy4, Rwdd2a, Rxfp3, Scg2,
Scg5, Sdc2, Sdf4, Sema4g, Senp7, SERPINA1, Sez6l, Sfxn1, Sgcz, Sgo2a, Sgsm1, Shmt1, Sigirr, SLC22A24, Slc30a1, Slc32a1, Slc37a1, Slc8a3, Sod3, Spcs2, Spef2, Spint2, Spn, Ssbp4, Stard3nl,
Surf4, Syce3, Syt4, Sytl4, Tac2, Tbc1d10c, Tcea2, Tead2, Tex22, Tfap2e, Tgds, Thsd1, Timp2, Tll2, Tlr9, Tm4sf20, Tmem183a, Tmem190, Tmem59, Tmem86a, Tmem89, Tnfrsf13c, Tpo, Tra2b, Trex1,
Trh, Trim55, Tro, Tubg2, Txndc11, Txndc2, Ubr4, Ucn3, Ulk3, Unc5d, Usp11, Usp27x, Usp29, Vat1, Wbp1, Wdr6, Wsb1, Xirp2, Xpr1, Zbtb33, Zbtb5, Zcchc12, Zdbf2, Zmym3, Zmym5,
ZNF483

Down-regulated or lower (300):
Tpx2 Napsa Ube2g1 Rgr Tdrd9 Rad52 Ccdc33 Vav2 Cfap57 Or2c1 Ikzf5 LOC101928761 Tspan9 KIAA0586 Cops9 Kdm4c Pparg Wdfy2 Ubap1 Rgs6 KIAA0825 Xpo4 Ythdf1 Antxr1 Sh3pxd2a
Supv3l1 Stk39 Mro Kazald1 Ptcd3 Atp2c1 Crtam Trim37 Fbxo46 Pde7a Mtus1 Ofd1 Gab2 Lin28a Exoc8 Notum Sclt1 Cd177 Pibf1 Rhoh Trim33 Hspbap1 Gk5 Barx1 Cdc42bpb
Stag1 ZNF317 Septin5 Mcts1 Ralgps1 Mapk13 Sh2d1b1 Pipox Acox2 Selenoi Lrig2 G6pc2 Wdr44 Iqck Mocos Pcdha2 Gramd2a Scnn1b Lamtor3 Podn Mbd1 Paip1 Man2a1 Ccdc7a Fxyd3
Kcnj11 Tnfaip8 Sstr5 Gzmk Cyb5d2 Utp25 Spz1 Gpr174 Sfrp1 Fbxo43 Blzf1 C9ORF3 Scarf2 Ehmt2 Tmem87a A2ml1 Adamdec1 Ccr9 Rhou Crybb2 Tubd1 Kcnn1 Stx19 P2rx4 Tank
Epn3 Arl13a Tomm22 Or5i1 Zfp62 Bzw2 Eml4 Ocstamp CCT8L2 Tm9sf4 Wrap53 Urb1 Mrps2 Acp3 Ttc39b Zbtb35 Abo Anxa1 Zcwpw1 Wls Zbtb39 Atp8b1 Sgms2 Dexi Nlrp2
Gbp6 Mcm2 Myom2 Zkscan3 Krt76 Avpr2 Agtpbp1 OR51T1 Jag1 Kbtbd2 Cdk5rap2 Rbpj Ptger3 TCTE3 Nfic Tgif1 Manea Tspan12 Adcy9 Ddx20 Cxcr5 Tmem69 Arhgef37 Siah2 C11ORF63
Lrguk Hemk1 Haus3 ZNF180 Pfkfb2 Ube2d1 Pygo2 Epha8 Plek Ipo11 Manba B3galt4 Cript Zc3h8 Klkb1 Egln3 Abhd6 Cybrd1 Usp44 Zfp326 Vti1a Evx2 Zfp128 Slurp1 Rwdd1
Smad1 C3 Rgs14 Pacrg Cstf1 Stard13 Polr3a Clic3 Zfp277 Alg1 Jmjd4 Lim2 Ms4a1 Osr1 Pax5 Vsig8 Dbp C11ORF87 Ncf1 Pcdhb16 Smg6 Cdc37 Prcp Hmgcl Tiprl
Zmat3 Abcb8 Cep72 KIAA2018 Dna2 Utp14a Wwp1 Ccno Barhl1 Psd4 Pabpc4l Acox3 Slc6a8 C12ORF29 Chchd7 Adcy1 Atpaf1 Nup54 Pfas Nup133 Cep43 Qrich2 Tmc2 Or4e2 Mtpap
C4ORF50 Sstr3 Arl6ip4 Sun2 Ca5b Gtf2e1 Ubox5 Rgs18 LOC100652824 Mybphl Parp10 Trim45 Pfkfb1 Rab3ip Mlxip Dusp12 Ints6l Timd4 Fsip1 Clpb Ppp4r3b Slc25a37 Scn8a Mageb18 Lrrtm3
Ccng2 Gnb5 Ncapd3 Mreg Slc22a16 Ttpa Serpina7 Prrg4 Patj Rpa1 Slc7a6os Pacsin3 Lysmd3 Nif3l1 Hsd11b2 Supt7l Eno1 KIAA1522 Atp6v1g3 Exoc2 Slc6a14 Reep4 Abcg8 Rab11a Arhgap10
Ubxn8 Ube3b Bri3 Armc3 Tnmd Ltb ZNF438 Bach2 Slc25a46 Socs4 Abcd2 Birc7 OR11A1 Jam2 Gtpbp3 Fbxo16 Krt73 Mon1a Clrn1 Med20 Mcm5 Pigg Fbxl15 Kyat3 Epgn
